microRNA set: Highly expressed in Annulus fibrosus cell
Species: Rattus norvegicus
Database: miEAA, Cellular miRNAome Highly expressed mature

microRNAs (11):
- rno-let-7c-5p
- rno-miR-100-5p
- rno-miR-125b-5p
- rno-miR-127-3p
- rno-miR-181a-5p
- rno-miR-191a-5p
- rno-miR-22-3p
- rno-miR-222-3p
- rno-miR-423-3p
- rno-miR-92a-3p
- rno-miR-99b-5p
